Relations of Homo sapiens RBFA in curated interaction databases, through Pathway Commons

RBFA interacts with AARS2 (BioGRID) [PMID 34079125]; ABHD5 (IntAct/BioGRID) [PMID 32296183]; AGTRAP (IntAct/BioGRID) [PMID 32296183]; ANAPC15 (BioGRID) [PMID 33961781]; ANK1 (IntAct/BioGRID) [PMID 32296183]; ATG16L1 (BioGRID) [PMID 30196744]; AUH (BioGRID) [PMID 32877691]; C1QBP (BioGRID) [PMID 32877691]; CACFD1 (IntAct/BioGRID) [PMID 32296183]; CAV3 (IntAct/BioGRID) [PMID 32296183]; CD70 (IntAct/BioGRID) [PMID 28514442, 33961781]; CDC42EP4 (BioGRID) [PMID 33961781]; CDH5 (IntAct/BioGRID) [PMID 28514442, 33961781]; CMTM5 (IntAct/BioGRID) [PMID 25416956, 32296183]; CMTM6 (IntAct/BioGRID) [PMID 32296183]; COX8A (BioGRID) [PMID 34079125]; CS (BioGRID) [PMID 34079125]; CTLA4 (BioGRID) [PMID 33961781]; DERL2 (IntAct/BioGRID) [PMID 32296183]; EPB41L3 (IntAct/BioGRID) [PMID 24366813]; ERLIN1 (IntAct/BioGRID) [PMID 32296183]; ESR1 (IntAct/BioGRID) [PMID 31527615]; EXT2 (IntAct/BioGRID) [PMID 28514442, 33961781]; FATE1 (IntAct/BioGRID) [PMID 32296183]; FKBP7 (IntAct/BioGRID) [PMID 32296183].
RBFA interacts with GATD3 (BioGRID) [PMID 32877691]; GPR152 (IntAct/BioGRID) [PMID 32296183]; GPX8 (IntAct/BioGRID) [PMID 32296183]; HECTD3 (IntAct/BioGRID) [PMID 28514442, 33961781]; HIGD1C (IntAct/BioGRID) [PMID 32296183]; KBTBD6 (IntAct/BioGRID) [PMID 28514442, 33961781]; KBTBD7 (IntAct/BioGRID) [PMID 20562859, 28514442, 33961781]; KLHL22 (BioGRID) [PMID 33961781]; LEPROTL1 (IntAct/BioGRID) [PMID 32296183]; MDH2 (BioGRID) [PMID 32877691]; MDK (IntAct/BioGRID) [PMID 32296183]; METTL15 (IntAct/BioGRID) [PMID 28514442, 32877691, 33961781]; METTL17 (BioGRID) [PMID 32877691]; MRPL11 (BioGRID) [PMID 32877691]; MRPL58 (IntAct) [PMID 20186120]; MRPS26 (BioGRID) [PMID 33961781]; MRRF (BioGRID) [PMID 32877691]; MTIF3 (BioGRID) [PMID 32877691]; MYC (IntAct) [PMID 21150319]; PDHA1 (BioGRID) [PMID 34079125]; PEX12 (IntAct/BioGRID) [PMID 32296183]; PIP (BioGRID) [PMID 33961781]; RECQL4 (BioGRID) [PMID 29229926]; RHEX (IntAct/BioGRID) [PMID 32296183]; S100A2 (BioGRID) [PMID 33961781].
RBFA interacts with SCN2B (IntAct/BioGRID) [PMID 26186194, 28514442, 33961781]; SIRT1 (IntAct/BioGRID) [PMID 28514442, 33961781]; SLC16A11 (IntAct) [PMID 28666119]; SMIM5 (IntAct/BioGRID) [PMID 32296183]; SYP (IntAct/BioGRID) [PMID 32296183]; SYPL1 (IntAct/BioGRID) [PMID 32296183]; TRIM69 (IntAct/BioGRID) [PMID 28514442, 33961781]; UBE2O (BioGRID) [PMID 36273042]; YIF1A (IntAct/BioGRID) [PMID 32296183]; ZNF638 (IntAct/BioGRID) [PMID 28514442]; ZRANB1 (BioGRID) [PMID 35944360]; ZZEF1 (IntAct/BioGRID) [PMID 28514442, 33961781].